Relations of Homo sapiens ASMTL-AS1 in curated interaction databases, through Pathway Commons

ASMTL-AS1 interacts with HNRNPL (BioGRID) [PMID 28611215].